4-aminobutyrate:2-oxoglutarate transaminase activity
Gallus gallus, Gene Ontology annotations

Catalysis of the reaction: 2-oxoglutarate + 4-aminobutanoate = L-glutamate + succinate semialdehyde.

Identifier: GO:0034386
Parent terms: is a transaminase activity
Aspect: molecular function
Evidence codes: IEA electronic annotation

Genes annotated directly (1):
- ABAT (4-aminobutyrate aminotransferase): enables, IEA
